Habitual abortion
Homo sapiens, miEAA, MNDR precursor

microRNAs (3):
hsa-mir-125a, hsa-mir-196a-2, hsa-mir-499a
